GO term: protein-RNA complex assembly
Species: Caenorhabditis elegans
Database: Gene Ontology annotations
Description: The aggregation, arrangement and bonding together of proteins and RNA molecules to form a ribonucleoprotein complex.
Identifier: GO:0022618
Synonyms: ribonucleoprotein complex assembly; RNA-protein complex assembly; RNP complex assembly
Parent terms: is a protein-containing complex assembly; is a protein-RNA complex organization; part of ribonucleoprotein complex biogenesis
Child terms with annotated genes: ribosomal large subunit assembly (12); ribosomal small subunit assembly (8); spliceosomal complex assembly (22); generation of catalytic spliceosome for first transesterification step (2); generation of catalytic spliceosome for second transesterification step (2); formation of quadruple SL/U4/U5/U6 snRNP (1); spliceosomal snRNP assembly (16); spliceosome conformational change to release U4 (or U4atac) and U1 (or U11) (1); spliceosomal conformational changes to generate catalytic conformation (6); small nucleolar ribonucleoprotein complex assembly (7); formation of translation preinitiation complex (3); formation of cytoplasmic translation initiation complex (13); mRNA splice site recognition (14); small-subunit processome assembly (1); RISC complex assembly (2); assembly of large subunit precursor of preribosome (1)
Aspect: biological process
Evidence codes: ISS sequence or structural similarity

Genes annotated directly (1):
- shq-1 (Protein SHQ1 homolog): involved in, ISS

Further genes annotated to more specific terms (84):
- syf-1 (Pre-mRNA-splicing factor SYF1)
- rpsa-1 (Small ribosomal subunit protein uS2)
- ruvb-1 (RuvB-like 1)
- luc-7L3 (Luc7-like protein 3)
- snr-4 (putative small nuclear ribonucleoprotein Sm D2)
- mog-2 (putative U2 small nuclear ribonucleoprotein A')
- unc-75 (RRM domain-containing protein)
- etr-1 (RRM domain-containing protein)
- rps-28 (Small ribosomal subunit protein eS28)
- eif-3.F (Eukaryotic translation initiation factor 3 subunit F)
- eif-3.L (Eukaryotic translation initiation factor 3 subunit L)
- snr-6 (putative small nuclear ribonucleoprotein E)
- ruvb-2 (RuvB-like 2)
- eif-3.H (Eukaryotic translation initiation factor 3 subunit H)
- let-363 (Target of rapamycin homolog)
- lsm-4 (putative U6 snRNA-associated Sm-like protein LSm4)
- snr-1 (Small nuclear ribonucleoprotein Sm D3)
- nsun-2 (Doublecortin domain-containing protein;SAM-dependent MTase RsmB/NOP-type domain-containing protein;tRNA (cytosine(34)-C(5))-methyltransferase)
- yju-2 (Splicing factor YJU2)
- C24H11.5 (Gem-associated protein 7)
- cus-2 (17S U2 SnRNP complex component HTATSF1)
- spk-1 (Serine/threonine-protein kinase spk-1)
- F57B10.8 (Activator of basal transcription 1)
- eif-3.C (Eukaryotic translation initiation factor 3 subunit C)
- rps-14 (Small ribosomal subunit protein uS11)
- eif-6 (Eukaryotic translation initiation factor 6)
- eif-3.E (Eukaryotic translation initiation factor 3 subunit E)
- F55F8.3 (Periodic tryptophan protein 2 homolog)
- rsp-3 (putative splicing factor, arginine/serine-rich 3)
- mals-1 (Mitochondrial Assembly of ribosomal Large Subunit)
- K12H4.3 (Ribosome biogenesis protein BRX1 homolog)
- eif-2D (SUI1 domain-containing protein)
- F10E9.5 (uncharacterized protein)
- eif-3.I (Eukaryotic translation initiation factor 3 subunit I;Serine-threonine kinase receptor-associated protein)
- isy-1 (Protein isy-1)
- Y119D3B.12 (LUC7 related splicing factor homolog;Luc7-like protein 3)
- rrsr-1 (Ribosome biogenesis regulatory protein homolog)
- snrp-200 (U5 small nuclear ribonucleoprotein 200 kDa helicase)
- eif-3.K (Eukaryotic translation initiation factor 3 subunit K)
- eral-1 (GTPase Era, mitochondrial)
- repo-1 (Splicing factor 3A subunit 2)
- eif-3.B (Eukaryotic translation initiation factor 3 subunit B)
- rpl-5 (Large ribosomal subunit protein uL18)
- F10E7.5 (Ribosome assembly factor mrt4)
- syf-3 (Pre-mRNA-splicing factor Syf1/CRNKL1-like C-terminal HAT-repeats domain-containing protein)
- prp-31 (U4/U6 small nuclear ribonucleoprotein Prp31)
- swp-1 (Protein SWAP;SURP motif domain-containing protein;Suppressor of white apricot N-terminal domain-containing protein)
- F07D3.3 (RRM domain-containing protein)
- prp-39 (Pre-mRNA-processing factor 39)
- uaf-1 (Splicing factor U2AF 65 kDa subunit)
- eif-2gamma (protein-synthesizing GTPase)
- prp-6 (Pre-mRNA-processing factor 6)
- alg-2 (Protein argonaute-1)
- C37C3.2 (Eukaryotic translation initiation factor 5)
- D1007.4 (AD domain-containing protein)
- F40F8.11 (NADAR domain-containing protein)
- usp-39 (Ubiquitin carboxyl-terminal hydrolase 39)
- snr-3 (Sm domain-containing protein;putative small nuclear ribonucleoprotein Sm D1)
- F32D8.4 (PIH1 N-terminal domain-containing protein)
- prp-18 (Pre-mRNA-splicing factor 18)
- ZC434.4 (Ribosomal RNA-processing protein 7 homolog)
- zhit-3 (Box C/D snoRNA protein 1)
- cif-1 (COP9/Signalosome and eIF3 complex-shared subunit 1)
- B0205.15 (ncRNA)
- Y54E10A.10 (Ribosome production factor 2 homolog)
- teg-1 (GYF domain-containing protein)
- F55F10.1 (Midasin;VWFA domain-containing protein)
- prp-8 (Pre-mRNA-splicing factor 8 homolog)
- snrp-3 (U1 small nuclear ribonucleoprotein C)
- nol-53 (Ribosome biogenesis protein NOP53)
- F25H8.2 (H/ACA ribonucleoprotein complex non-core subunit NAF1)
- egl-45 (Eukaryotic translation initiation factor 3 subunit A)
- mel-46 (ATP-dependent RNA helicase;Helicase C-terminal domain-containing protein)
- alg-1 (Protein argonaute-1)
- eif-3.G (Eukaryotic translation initiation factor 3 subunit G)
- smi-1 (Gem-associated protein 2)
- mtg-1 (CP-type G domain-containing protein;Mitochondrial GTPase 1)
- noa-1 (G domain-containing protein)
- sftb-1 (Splicing factor 3B subunit 1 domain-containing protein)
- eif-2beta (Eukaryotic translation initiation factor 2 subunit 2)
- F45G2.9 (rRNA methyltransferase 2, mitochondrial)
- rnp-6 (Poly(U)-binding-splicing factor rnp-6)
- luc-7L (LUC7-related splicing factor homolog)
- eif-3.D (Eukaryotic translation initiation factor 3 subunit D)
